Gene set: 16751804-Table1
Species: Homo sapiens
Database: Harmonizome dataset GeneSigDB Published Gene Signatures
Study: PMID:16751804
Link: http://genesigdb.org/genesigdb/signaturedetail.jsp?signatureId=16751804-Table1
Set type: PubMedID
Association: gene-PubMedID associations by PubMedID of publication reporting gene signature
Measurement: association by data aggregation

Genes (20):
- ACSL3 (acyl-CoA synthetase long chain family member 3)
- BMPR1B (bone morphogenetic protein receptor type 1B)
- CAMKK2 (calcium/calmodulin dependent protein kinase kinase 2)
- CRLS1 (cardiolipin synthase 1)
- DYNLL2 (dynein light chain LC8-type 2)
- ELK4 (ETS transcription factor ELK4)
- EVI5 (ecotropic viral integration site 5)
- FADS1 (fatty acid desaturase 1)
- GNAI3 (G protein subunit alpha i3)
- HMGCR (3-hydroxy-3-methylglutaryl-CoA reductase)
- INSIG1 (insulin induced gene 1)
- KLK2 (kallikrein related peptidase 2)
- KLK3 (kallikrein related peptidase 3)
- MAP7 (microtubule associated protein 7)
- MED28 (mediator complex subunit 28)
- NGLY1 (N-glycanase 1)
- RRP12 (ribosomal RNA processing 12 homolog)
- SPCS3 (signal peptidase complex subunit 3)
- TMEM50A (transmembrane protein 50A)
- TRGC2 (T cell receptor gamma constant 2)
